Disease: Chromosome Deletion
Species: Homo sapiens
Database: Rat Genome Database disease ontology annotations
Description: Actual loss of portion of a chromosome.
Identifier: DOID:9008165
Synonyms: chromosome deletions; Partial Monosomies; Partial Monosomy
Parent terms: is a chromosomal disease; is a Monosomy
Child terms with annotated genes: chromosomal deletion syndrome (153); Chromosome 3, Monosomy 3p25 (3); Generalized Hypertrichosis Terminalis, with or without Gingival Hyperplasia (1)
Evidence codes: EXP inferred from experiment; IAGP association of genotype and phenotype

Genes annotated directly (3):
- CDKN2A (cyclin dependent kinase inhibitor 2A): EXP from CTD PMID:21526190
- RAD51D (RAD51 paralog D): EXP from CTD PMID:27924006
- SHANK3 (SH3 and multiple ankyrin repeat domains 3): IAGP PMID:12920066

Further genes annotated to more specific terms (156):
ABCA3, ABCA5, ABCC9, ADCY9, ALDH1A2, APOBEC3C, ARVCF, ASXL1, BAZ1B, BMPR1A, BUD23, CAMKMT, CASZ1, CATSPER2, CAV3, CC2D1A, CHRD, CHRNA7, CLIP2, COL4A5, COMT, CPLX1, CREBBP, CRKL, CTBP1,
DGCR, DGCR2, DGCR6, DGCR8, DICER1, DISP1, DLG4, DMRT1, DNAJC30, DOCK1, DPH1, DSP, DVL1, DVL1P1, EDNRA, EHMT1, EIF4H, ELN, ELP4, EP300, EPCAM, ESS2, FARP2, FGF8, FGFRL1,
FKBP6, FLI1, FOXN1, FREM1, FZD3, FZD9, GATA3, GJA5, GJA8, GLDC, GLI2, GTF2I, GTF2IRD1, GTF3C3, HADHB, HDAC4, HDLBP, HIC1, HNF1A, HOXA3, INS, JAKMIP1, KANSL1, KAT6A, KCNAB2,
KDM5C, KIF16B, KLF1, KLF13, KMT2A, KMT2D, LAMA5, LAT2, LETM1, LIMK1, LOC126806462, LOC126863158, LOC130058357, LOC130066983, LOC130066992, LOC130067530, LOX, MAP2K2, MAPK1, MLXIPL, MNT, MSX1, MYO1C, MYOF, NCF1,
NDST1, NF1, NFIA, NRDC, NRXN1, NSD2, OTUD7A, OXTR, PAEP, PAFAH1B1, PASK, PAX6, PLXND1, PPM1B, PREPL, PRICKLE1, RAI1, RBM8A, RBX1, RCC1L, RNF135, RPS14, SAMD9, SAMD9L, SATB2,
SFTPA1, SH2B1, SIN3A, SIX1, SLC3A1, SMS, SOX9, SRC, SRGAP3, SRL, STRC, TASP1, TBC1D4, TBX1, TCF20, TERT, TGFBR2, TP53, TP53BP2, TRAPPC10, UBA2, UBALD1, UFD1, USP34, VEGFA,
WT1, YWHAE, ZBTB18, ZEB2, ZMYM2, ZNF366
